cardiac fibroblast cell development
Rattus norvegicus, Gene Ontology annotations

The process whose specific outcome is the progression of a cardiac fibroblast over time, from its formation to the mature state. A cardiac fibroblast is a connective tissue cell of the heart which secretes an extracellular matrix rich in collagen and other macromolecules.

Identifier: GO:0060936
Parent terms: is a cardiac cell development; part of cardiac fibroblast cell differentiation
Child terms with annotated genes: epicardium-derived cardiac fibroblast cell development (4)
Aspect: biological process
Evidence codes: IDA direct assay; IMP mutant phenotype

Genes annotated directly (2):
- Inhba (inhibin subunit beta A): involved in, IDA PMID:27477354
- Acvr1b (activin A receptor type 1B): involved in, IMP PMID:27477354

Further genes annotated to more specific terms (4):
- Spry1 (sprouty RTK signaling antagonist 1)
- Mir21 (microRNA 21)
- Tgfbr3 (transforming growth factor beta receptor 3)
- Pdcd4 (programmed cell death 4)
